autonomic nervous system disease
Caenorhabditis elegans, Alliance of Genome Resources disease annotations

A peripheral nervous system disease that is located in the autonomic nervous system.

Identifier: DOID:11465
Synonyms: ANS (autonomic nervous system) diseases; ANS Disease; ANS diseases; Autonomic Central Nervous System Diseases; Autonomic Disease; Autonomic Diseases
Parent terms: is a peripheral nervous system disease
Child terms with annotated genes: congenital central hypoventilation syndrome (2); Primary Dysautonomias (17)
Evidence codes: IEA electronic annotation

Associated genes (2):
- lad-2 (Ig-like domain-containing protein;Neuroglian): implicated via orthology, IEA based on NFASC (Hsa)
- sax-7 (Fibronectin type-III domain-containing protein;Neuroglian): implicated via orthology, IEA based on NFASC (Hsa)

Further genes annotated to more specific terms (19):
- npp-11 (Nsp1_C domain-containing protein)
- K04F10.1 (AXH domain-containing protein)
- glt-4 (Amino acid transporter;Putative sodium-dependent excitatory amino acid transporter glt-4)
- elpc-3 (Elongator complex protein 3)
- atx-2 (Ataxin-2 homolog;Sm domain-containing protein)
- mca-1 (Plasma membrane calcium-transporting ATPase mca-1)
- elpc-1 (Elongator complex protein 1)
- ceh-17 (Homeobox protein ceh-17)
- vacl-14 (Protein VAC14 homolog)
- hsp-3 (Heat shock 70 kDa protein C)
- mca-3 (Calcium-transporting ATPase)
- dat-1 (Sodium-dependent dopamine transporter)
- coq-2 (4-hydroxybenzoate polyprenyltransferase, mitochondrial)
- hsp-4 (Endoplasmic reticulum chaperone BiP homolog;Heat shock 70 kDa protein D)
- tbp-1 (TATA-box-binding protein)
- tbh-1 (Tyramine beta-hydroxylase)
- pde-5 (putative 3',5'-cyclic phosphodiesterase pde-5)
- ceh-63 (Homeobox protein ceh-63)
- mca-2 (Calcium-transporting ATPase)
